positive regulation of cell proliferation (GO:0008284)
Caenorhabditis elegans, WormEnrichr library Coexpression Predicted GO Biological Process 2018

Set type: genes predicted for the term from their co-expression with genes already linked to it

Genes (55):
ani-1, apr-1, ari-1.4, athp-2, cpna-3, dcap-2, ergo-1, fem-3, gld-3, gon-14, gon-4, hsr-9, icp-1, isw-1, lag-1, lem-3, lem-4, lex-1, lin-54, mcm-10, mcm-7, meg-1, meg-2, meg-3, meg-4,
mes-1, mes-4, mex-5, mex-6, mig-5, mre-11, nasp-2, npp-10, orc-1, patr-1, pcn-1, pie-1, pig-1, plk-1, pos-1, puf-6, R05D3.8, spn-4, srgp-1, sur-2, tbp-1, tlk-1, ubr-5, ulp-2, usp-46,
xpo-1, zen-4, zif-1, ztf-8, zyg-11
